CDK8
Homo sapiens, Harmonizome dataset Kinase Library Serine Threonine Kinome Atlas

cyclin-dependent kinase 8. The protein encoded by this gene is a member of the cyclin-dependent protein kinase (CDK) family. CDK family members are highly similar to the gene products of Saccharomyces cerevisiae cdc28, and Schizosaccharomyces pombe cdc2, and are known to be important regulators of cell cycle progression. This kinase and its regulatory subunit cyclin C are components of the RNA polymerase II holoenzyme complex, which phosphorylates the carboxy-terminal domain (CTD) of the largest subunit of RNA polymerase II. This kinase has also been shown to regulate transcription by targeting the CDK7/cyclin H subunits of the general transcription initiation factor IIH (TFIIH), thus providing a link between the 'Mediator-like' protein complexes and the basal transcription machinery. [provided by RefSeq, Jul 2008] (NCBI Entrez Gene Database, 1024)

Set type: kinase
Association: substrate-kinase associations from high-thorughput phosphoproteomics data
Measurement: protein phosphorylation by PSPA

Genes (100):
- TUSC1 (tumor suppressor candidate 1)
- WTAP (WT1 associated protein)
- IRAK1 (interleukin 1 receptor associated kinase 1)
- SOX15 (SRY-box transcription factor 15)
- HUWE1 (HECT, UBA and WWE domain containing E3 ubiquitin protein ligase 1)
- MYRF (myelin regulatory factor)
- CROCC (ciliary rootlet coiled-coil, rootletin)
- N4BP3 (NEDD4 binding protein 3)
- PLAGL2 (PLAG1 like zinc finger 2)
- CHAMP1 (chromosome alignment maintaining phosphoprotein 1)
- NECAB2 (N-terminal EF-hand calcium binding protein 2)
- PROB1 (proline rich basic protein 1)
- MT-ATP8 (mitochondrially encoded ATP synthase 8)
- SLBP (stem-loop histone mRNA binding protein)
- CIC (capicua transcriptional repressor)
- RPS6KA4 (ribosomal protein S6 kinase A4)
- TSC22D4 (TSC22 domain family member 4)
- IRS1 (insulin receptor substrate 1)
- IRS2 (insulin receptor substrate 2)
- RGL3 (ral guanine nucleotide dissociation stimulator like 3)
- GFI1 (growth factor independent 1 transcriptional repressor)
- ATN1 (atrophin 1)
- MED14 (mediator complex subunit 14)
- LIN37 (lin-37 DREAM MuvB core complex component)
- BBC3 (BCL2 binding component 3)
- ARHGEF40 (Rho guanine nucleotide exchange factor 40)
- SELENON (selenoprotein N)
- MON1B (MON1 vesicular trafficking associated B)
- TXNRD3 (thioredoxin reductase 3)
- SRP72 (signal recognition particle 72)
- ZNF444 (zinc finger protein 444)
- DUSP8 (dual specificity phosphatase 8)
- RBL1 (RB transcriptional corepressor like 1)
- RBL2 (RB transcriptional corepressor like 2)
- CAPN3 (calpain 3)
- PRRC2A (proline rich coiled-coil 2A)
- SASH1 (SAM and SH3 domain containing 1)
- FLJ22184
- PLEKHA4 (pleckstrin homology domain containing A4)
- FOXL2 (forkhead box L2)
- TANC1 (tetratricopeptide repeat, ankyrin repeat and coiled-coil containing 1)
- ERBB2 (erb-b2 receptor tyrosine kinase 2)
- RILP (Rab interacting lysosomal protein)
- RBBP8 (RB binding protein 8, endonuclease)
- AFDN (afadin, adherens junction formation factor)
- TFPT (TCF3 fusion partner)
- INO80B (INO80 complex subunit B)
- COL1A1 (collagen type I alpha 1 chain)
- PI4K2A (phosphatidylinositol 4-kinase type 2 alpha)
- EFNB1 (ephrin B1)
- RAD9A (RAD9 checkpoint clamp component A)
- ZC3HC1 (zinc finger C3HC-type containing 1)
- AUP1 (AUP1 lipid droplet regulating VLDL assembly factor)
- ATRX (ATRX chromatin remodeler)
- DRD4 (dopamine receptor D4)
- ZNF628 (zinc finger protein 628)
- KLRG2 (killer cell lectin like receptor G2)
- TP53BP1 (tumor protein p53 binding protein 1)
- CDT1 (chromatin licensing and DNA replication factor 1)
- SRCAP (Snf2 related CREBBP activator protein)
- MAP3K11 (mitogen-activated protein kinase kinase kinase 11)
- CREB3L2 (cAMP responsive element binding protein 3 like 2)
- FBXO46 (F-box protein 46)
- SAMD1 (sterile alpha motif domain containing 1)
- FOXN3 (forkhead box N3)
- COL14A1 (collagen type XIV alpha 1 chain)
- MAP1A (microtubule associated protein 1A)
- ADCY6 (adenylate cyclase 6)
- FCHSD2 (FCH and double SH3 domains 2)
- FANCG (FA complementation group G)
- AFF2 (ALF transcription elongation factor 2)
- TMEM94 (transmembrane protein 94)
- LRP6 (LDL receptor related protein 6)
- MAPT (microtubule associated protein tau)
- GAB2 (GRB2 associated binding protein 2)
- SRRM2 (serine/arginine repetitive matrix 2)
- FOXO3 (forkhead box O3)
- KCTD2 (potassium channel tetramerization domain containing 2)
- MSL1 (MSL complex subunit 1)
- SNAI1 (snail family transcriptional repressor 1)
- MAST2 (microtubule associated serine/threonine kinase 2)
- ARID5A (AT-rich interaction domain 5A)
- EFNB2 (ephrin B2)
- RETREG1 (reticulophagy regulator 1)
- CHD3 (chromodomain helicase DNA binding protein 3)
- CHD4 (chromodomain helicase DNA binding protein 4)
- FAM117A (family with sequence similarity 117 member A)
- ITPKB (inositol-trisphosphate 3-kinase B)
- ITPKA (inositol-trisphosphate 3-kinase A)
- ARHGAP22 (Rho GTPase activating protein 22)
- TAF3 (TATA-box binding protein associated factor 3)
- LSR (lipolysis stimulated lipoprotein receptor)
- BAG3 (BAG cochaperone 3)
- ZNF385A (zinc finger protein 385A)
- AKAP11 (A-kinase anchoring protein 11)
- WDFY4 (WDFY family member 4)
- PRAM1 (PML-RARA regulated adaptor molecule 1)
- IFI16 (interferon gamma inducible protein 16)
- TNRC18 (trinucleotide repeat containing 18)
- LARP1 (La ribonucleoprotein 1, translational regulator)
